# CAMK2B (calcium/calmodulin dependent protein kinase II beta)

Organism: Homo sapiens
Source: KEA3, PhosD.All library
Content: substrates predicted by PhosD

Predicted substrates (77):
ACTN1, ACTN2, ACTN4, AIF1L, AURKA, BRAF, CAMK2A, CAMK2B, CAMK2D, CAMK2G, CAMKK2, CAPN1, CASK, CDK16, CDK5, CETN1, CSK, DAPK1, DYRK1A, DYRK1B, EEF2K, EGFR, EPHB2, FYN, GRIA1,
GRIA4, GRIN1, GRIN2A, GRIN2B, GRIN3A, GRIN3B, GRK2, GSK3A, GSK3B, ITCH, LCK, LCP1, LIMK1, LRRK2, MAP2K5, MAP3K2, MAP3K3, MAPK7, MLKL, MYL12A, MYL6, MYL6B, MYLK2, NIN, PDPK1,
PIK3CA, PLCB3, PLCG1, PRKACB, PRKACG, PRKCA, PRKCB, PRKCG, PRKDC, PRKG1, PRKG2, PTK2B, RAF1, RASGRP3, RGS3, RIPK1, RIPK3, RYR1, RYR2, SGK1, SIK1, SPTAN1, SRC, STK11, SYNGAP1,
TICAM1, TRPM7
